Transcription factor: Runx2 (runt related transcription factor 2) (part 3 of 4)
Species: Mus musculus
Database: TFLink, small- and large-scale evidence

Targets, continued:
Ttc33, Lrrc23, Casp8ap2, Hpf1, Zfand6, Cobl, Gjb4, Ccdc88c, Agpat2, Nfkbil1, Smyd1, Cd68, Stox1, Csnk1g3, Arpc5l, Cx3cl1, Tmx1, Pdcd6ip, Sdf2l1, Noc3l, Pprc1, Mmd, Oxnad1, Golga7, Eef1akmt1,
Cpeb1, Pdha1, Hmgcr, Or51d1, Tmc3, Nop9, Ecm1, Amz1, Apbb3, Diras2, Ubl5, Swsap1, Zcchc10, Mn1, Pgm2l1, Aida, Rcn2, Naa80, Zfp182, Dgcr6, Grin3b, Nub1, Foxa2, Phf21a, Rita1,
Tecpr2, Thrap3, Tank, Atp6v1c1, Gucy1a1, Adcy3, Kansl3, Ube2ql1, Virma, Klhl8, Vkorc1l1, Zfp882, Fuca1, Ruvbl2, Rps26, Ift22, Eif2ak2, Ung, Bin2, Dnaaf11, Itsn1, Fbxw2, Eme1, Igf2bp2, Pgs1,
Gzmn, Pkp4, Pde3b, Orm2, Ralgapb, Epha4, Zfp830, Cep68, Tmeff2, Fam228b, Atp8b5, Ywhab, Palmd, F8a, Mr1, Slco3a1, Tsg101, Ints6, Adamts17, Mettl4, Crem, Alg2, Colec12, Pmp22, Pum3,
Sema4b, Trp53bp2, Kcnk10, Calhm5, Taf6, Foxp1, Fstl3, Rnft2, Tfeb, Arrdc1, Wdr6, Zfp512b, Ngf, Atf3, Erfe, Ddhd1, Psmd11, Nktr, Msantd2, Dimt1, Cfc1, Cmss1, Map1s, Odad4, Figla,
Cyp2j6, Bicdl1, Ehbp1l1, Exd2, Coro7, Spred3, Gfral, Coq5, Mon1b, Nxph4, Vgll4, Slc61a1, Tmem191, Trav12-3, Ptges2, Rps16, Klhl33, Khdrbs1, Mkln1, Anln, Cog4, Tmem100, Smim3, Alkbh5, Mrpl49,
Prpf38b, Best1, Erlec1, Nrxn2, Ndufv3, Tgfb2, Spns3, Hus1, Traf3ip3, Abi2, Slc41a1, Wnt9a, Ank2, Rapgef4, B3gnt9, Leng1, Micos13, Zfp747, Il13, Gjc2, Gm3086, Aatf, Cers4, Bmpr1a, Cnot12,
Tsfm, Dexi, Helb, Pycr2, Prpf31, Chd2, Rmnd5a, Tgfbr3l, Dnajc5, Pde7b, Nmd3, Arap2, Klhl26, Csnk1e, Pde4d, Ankrd27, Fabp4, Nek2, Prf1, Prps2, Gm10720, Zfp69, Bsdc1, Cbx1, Nme5,
Lcn9, Dcaf15, Rpl15, Gm10267, Crocc, Prpsap2, Camkk1, Dpy19l1, Grk5, Trgc4, Gm5113, Pappa, Slc18a1, Rab28, Gbp2, Atxn2l, Slc4a2, Rtl5, Smim20, Ipo5, Stox2, Itpkc, Mrto4, Akr1b1, Fbxl16,
Zup1, Elmod2, Prrt2, Ifi27, Zfp2, Zfp597, Naa40, Gstt3, S100a8, Ppp1r18, Washc1, Pofut1, Nsun6, Ctxn2, Poll, Taf1d, A4gnt, Foxj1, Smad5, Tmbim6, Wdr7, Prss21, Ddx25, Ireb2, Ddx19a,
Anp32b, Nup188, Vil1, Cul9, Spmip7, Gbp4, Scyl3, Phrf1, Dlk2, Gata3, Aldoc, Tmem130, Cnga3, Madcam1, Sars2, Fbn2, Antxr1, Tacc2, Ubqln1, Fgd2, Adrb2, Trim24, Thap2, Gmps, Olr1,
Tmem60, Impg1, Arhgef38, Stk40, Ssmem1, Mdfic2, Wdr24, Spmap2, Srf, Cd52, Fxr1, Wnt10b, Zbtb33, Etnk1, Uri1, Zbtb18, Ifitm2, Abi3, Sppl2c, Maged2, Fxn, Dcdc2c, Arl4c, Sec62, Dnah7a,
Pheta1, Tnks2, Cdh2, Ccnl1, Zcchc3, Sp100, Rbm34, Kcnj12, Tpra1, Dnajc1, Slc35g2, Pkia, Rad21, Gstcd, Ggt5, Entr1, Pdf, Bcl2, Dspp, Castor1, Ca11, Sgpp1, Gm14214, Foxp4, Svil,
Sel1l2, Acads, Samd7, Ints13, Sgo2, Gpbar1, Ece1, Ushbp1, Gm29427, Men1, Defb1, Kifc2, Palm, Alox5ap, Adamtsl2, Bap1, Cdk1, Lgr6, Zfas1, Il10rb, Mansc1, Lzts2, N4bp2, Nos1ap, Irx5,
Lsr, Spef1l, Cdk5rap1, Cry1, 1600014C23Rik, Tmem87a, Cx3cr1, 5730507C01Rik, Hmgn5, Polr1a, Naa38, Elob, Arl14ep, Haus1, Rab5a, Abca17, Togaram2, Atl3, Ccser1, Tbx1, Tuba4a, Ttc4, U2surp, Gm44503, Abca8a,
Add3, Gdf1, Gnpat, Syncrip, Ss18, Thap4, Zfp703, Spmap2l, Klf5, Psmd8, Rad51, Tnfaip6, Nphp4, Cox7c, Methig1, Kif24, Med22, Large1, Supt20, Eif3b, Cln6, Lrch1, Crnkl1, Ctdsp2, Fmo1,
Rer1, Chuk, Grep1, Zfand2a, Taf13, Rnf135, Cdk15, Stom, Ddx42, Ccdc110, Tfpt, Foxf1, F5, Slc35a3, Zfp94, Elf2, Gm9949, Actrt3, Wnt7b, Cish, Zfp459, Sema3f, Slc25a40, Nle1, Prpf19,
Atpaf2, Gm43552, Tmem107, C730034F03Rik, S100pbp, Cabcoco1, Celf6, Foxs1, Cstad, Inafm2, Nup88, Ergic3, Mrs2, Them4, Lyst, Kbtbd12, Cd2bp2, Adk, Fstl5, Fam241a, Iqsec2, Olfml2b, Gm43738, Nr5a2, Fra10ac1,
Ndufb11, Kpna2, Cdkl3, Cpne7, Amz2, Nupr2, Map3k11, Elf1, Fam219a, Epb41, Qars1, Coa8, Def6, Or7e177, Galnt2, Zkscan5, Zfp27, Med27, Fam228a, Ralgps1, Utp15, Rhot1, Gtf2ird2, Dnajb3, Pip5k1c,
Pja2, Ube2d3, Vat1, Gpank1, Zhx2, Nudt1, Slc4a11, Zfp827, Kif17, BC024978, Sptlc1, Mtnd5, Zfp608, Fbxo42, Srl, Fmnl3, B230307C23Rik, Zfp30, Stat5a, Abhd17b, Gm20403, Fam120b, Ndrg1, Apaf1, Lnpep,
Pet117, Naf1, Taf12, Arid5a, Pcid2, Mep1a, Rassf3, Zfp784, Gpr34, Sema3a, Csnk1g1, Bphl, Dnaaf10, Ostf1, Uspl1, Ulk1, Ammecr1, Usp30, Stpg4, Tigit, Tsku, Pold1, Bin3, Zfp141, Ppp1r26,
Ptpn22, Ssrp1, Ifngr2, Podxl2, Irf8, Ddx46, Cyren, Thsd4, Creld2, Crabp2, Ap1m1, Hnrnpll, Cerkl, Cfap54, Galnt6, Gm43517, H2bc21, Hectd1, S1pr2, Rhpn2, Eri1, Mtmr9, Cmc1, Qng1, Adgrf4,
Ndufa8, Naxe, Pde8a, Npr3, Itgb1, Cyp24a1, Gsdmc, Slc5a6, Dnpep, Drc10, Bfsp2, Set, Cdca7l, Reps2, Pign, Or12e9, P2ry13, Mix23, Osbpl11, Ezh1, Ppm1l, Ager, Actr2, Dapk3, Gm15517,
Krtap4-25, Arhgap31, Fgfr1, Foxl2, Il12rb1, Arhgef10, Slc35a5, Nog, Gpatch3, Rffl, Kif15, Mast2, Elfn2, Zfyve1, Usp46, Secisbp2l, Mgst1, Toe1, Rgs17, Eif2ak3, Btbd7, Snx13, Lbh, Togaram1, Nxph3,
Gsap, Arid1a, Atxn7l3b, Btbd6, Egln3, Camk2n2, Kdm3a, H2-T24, Gm9758, Prox1, Nrf1, Rgs3, Dvl3, Gm1110, Pde1a, Emid1, Ypel3, Cers5, Cep83, Mob3b, Zbtb9, Fam168b, Ipo4, Cct2, Ddr2,
Ktn1, Spaca6, Zkscan17, Tenm3, Sec14l5, Chmp2a, Tln1, Npepps, Fyttd1, Lpcat4, Ms4a4c, Ncoa1, Plin4, Slc39a10, Mecom, Zfp422, Napa, Rrad, Hp1bp3, Myb, Trim62, Ilf2, Slc19a2, Nsun7, Uba2,
2310033P09Rik, Ang, Emilin1, Ifitm10, Mtco1, Dnaaf3, Npc1, Pcdh19, Chchd5, Rab40c, Magoh, Parp2, Cenpa, Cibar2, Eeig2, Trib3, Rnf168, Wdr53, Tmod1, Mgat5b, Stard10, Mtx1, Ebpl, Dhx36, Ddn,
Ascc2, Zfp445, Tut1, Bglap2, Setd7, Zbtb47, Coprs, Chrdl1, Rtkn2, Prdm10, Lrpap1, St3gal3, 1700025C18Rik, Git1, Arpc4, Ubap2l, H2-Q2, Tbc1d20, Nek1, Gpd1l, Ddah1, Iqgap2, Pgap4, Per3, Dock3,
Med30, Sf3a1, Zfp677, Tmem79, Spop, Plcl2, Vangl1, Plcl1, Irf2bpl, Stard13, Dnajb13, Epb41l2, Mrpl27, Kif1b, Nup85, Cdc26, Tmem135, Ndufb5, Bpnt2, Sgsm3, Zfp661, Tra2b, 1700012A03Rik, Nif3l1, Irf3,
2700049A03Rik, Znfx1, N4bp3, Vrk3, Gm6658, Fmo4, Traj53, Clic1, Creld1, Gucd1, Diaph1, Atg2b, Icos, Tspan11, Adh7, Filip1l, Cdh4, Ino80b, Ccar1, Bnip1, Osbpl3, Elp1, Cap1, Tox, Kank1,
Tssk6, Lekr1, Tmem68, Srfbp1, Aqp3, Ccnd3, Bpgm, Rsl1, Arl6ip4, Strip1, Arl13b, Six6, Ly6g2, Slc35c1, Xrn1, Gbp2b, Dbndd1, Igkj1, Col11a1, Trim21, Elp2, Casp4, Ark2n, Ppp4r3a, Slc10a3,
Mtcp1, Gabre, Apoo, Ucp3, Usp1, Yrdc, Dkk2, Hoxc10, Gtf2ird1, Defb23, Srcap, Heg1, Raver1, Fmn1, Poln, Rapgef6, Fgd1, Cul3, Magi2, Sgsm2, Trim28, Myrip, Plppr3, Sat2, Eml6,
Tdrd9, Fcho1, Slc66a2, Elovl5, Jmjd7, Ube2v1, Zfp3, Mrpl57, Chaf1a, Klc3, B3gat3, Shmt1, Hlx, Lmcd1, Paxip1, Kbtbd2, H1f5, Ufd1, Dhrs1, Kidins220, Ccdc77, Spats1, Neurl1b, Rbfa, Elmo2,
Vwa5a, Actl6a, Isy1, Arpc2, Rtl3, Igfbp2, Itgb3, Aqp2, Yju2, Luc7l, Asph, Slc16a2, 1700019A02Rik, Frrs1, Spink4, Trim69, Zbtb25, Tnfsf11, Herc3, Baz2a, Nagk, Aadacl2fm1, Setd1a, Nmt1, Cblc,
Abca9, Cdv3, Ostm1, Tma16, Rassf2, Cpox, Spata6, Nr4a1, Armh3, Commd9, Pten, Slc38a7, Ddhd2, Pkn3, Lig3, Cuedc2, Tprkb, Calm2, Chd9, Lat, Ttc21a, Nhej1, Zfp850, Qser1, Ifitm1,
Pcbd2, Gm11060, Ctnnd1, Zfp957, Casq1, Strada, Tpmt, Amigo3, Tfpi2, Clk2, Cmip, Polr3b, Dync1li1, Tmco4, Fam117a, Fras1, Tgfa, Myo1h, Susd1, Myh10, Apba1, Sema3e, Pik3ip1, Ttll7, Jtb,
Mrpl19, Polr2f, Hmbs, Zfyve16, Midn, Dnajc30, Msgn1, Rab5if, Ranbp9, Cldnd1, Sars1, Wbp4, Ccdc181, Asb1, Xrra1, Zbtb21, Fdft1, Gm28269, Acat3, Oosp1, Ift56, Rusc2, Dync2h1, Unc93b1, Zfp791,
Abcc2, Racgap1, Pigk, Slc32a1, Zmynd12, Cbx7, Rpusd3, Dtymk, Prn, Tmt1a, Hnrnpr, Slc22a4, Shank2, Ndnf, Cox16, Pmm1, Sfrp1, Ext1, Lipt1, Rbbp8, Yme1l1, Mogat2, Fbl, Grid2ip, Spem2,
Pi16, Ano10, Tspan3, Thnsl1, Rsbn1, Hacd1, Spef1, Cklf, Slc17a6, Fig4, BC049762, Tmem198b, Rbm17, Tmem14a, Madd, Cacna1s, G6pc2, Jpt1, Msi2, Pcca, Etl4, Mta1, Ube2g1, Rassf10, Fam120a,
Timm10b, Ddx17, Cfap144, Sbf2, 9130213A22Rik, Rps19, Rabif, Gm29609, Ubxn1, Gprc5c, Otud7b, Mef2b, Nfatc2, Tmem271rt, Plpp3, Rpl7l1, Myl12a, Impact, Os9, Mrps25, Tmco6, Rem2, Efcab14, Phb1, Slc35f6,
Krt13, Cdc14b, G3bp1, Twsg1, Sgca, Tet3, Atosb, Vti1a, Usp15, Pfdn2, Afg1l, Lemd3, Taf4, Cd28, Glt8d1, Acat1, Gm10944, Rin2, Skida1, Ly6d, 9330159F19Rik, Krt14, Sap30, Tsc2, Tspan9,
Tbc1d8b, Lhx4, Nubpl, Rps3a1, Trim13, Oxr1, Ppie, Gm15557, Lysmd1, Traf2, Ppfibp1, C1rl, Scgb1c1, Or2ag18, Hdac4, Arhgap20, Nherf1, Nsd2, Hspa5, Cirsr, Abhd4, Cacng3, Thbd, Dlx5, Vdac2,
Tmem63a, Commd5, Mrpl34, Tnip1, Psmg4, Creb5, Hnrnpa1, Ercc4, Ankrd13a, Aldh4a1, Tpr, Onecut3, Cops4, Pum2, Morn3, Osbpl8, Adcy7, Mst1, Ccl12, Mllt6, Psma7, Arnt, Fndc8, Pla2g6, Lilra6,
Dennd4b, Cdc40, Ptgdr2, Vma21, Tecpr1, Akt2, Flnc, Hoxd4, Timm50, Klf4, Itih2, Polr2d, Klhl41, Kat2b, Prm3, Ube2c, Snhg16, Top3a, Pfdn6, Cdc42ep5, Adipoq, Nr3c2, Fastk, Homer1, Angel2,
Stk39, Cope, Rcor1, Leprot, Senp6, Zfp36l2, Olfm3, Cmc2, Gm10801, Samd14, Map3k4, Chpf, Mtpn, Lrrc66, Katnb1, Atp5pd, Entrep3, Ints5, Eif4e, Abi1, Chchd3, Ttll13, Cecr2, Cxxc4, Slc5a3,
Fam90a1b, Ndel1, Necap1, Ankdd1a, Or9q1, Efna4, Grin1, Ttc23, Sncb, Tceal8, Baz1a, Hopx, Gbe1, Wnt5a, Tnfaip8l1, Htr2c, Btbd19, Ptpru, Qrfp, Rubcnl, Slbp, Il18, Vldlr, Kcnn4, Dclk2,
Tnfsf4, Snx16, Serp1, Brsk2, Fbll1, Cfap45, Prpf4, Ca8, Rnf32, Nol11, Bicral, Gstm5, Atp6v0d1, Raet1e, Ttll12, Cth, Marveld1, Alg8, Igfbp6, Rabgef1, Cbr4, Zfp319, Stra6l, Eif4g3, Fzd1,
Eif4g1, Ccdc82, Krr1, Snx22, Lonp1, Yif1a, Pdgfrb, Wtip, Jdp2, Gdpgp1, Fam76b, Smim17, Dcakd, Lactb2, Bahd1, 1700003F12Rik, Ppp1r3g, Wwc1, Glt28d2, Atp6v1g3, Schip1, Pus3, Lasp1, Cts6, Cdkn1c,
Gzmb, Cstf2t, Ppp3r1, Nipal1, Fmod, Axin1, Lrp1b, Slc6a21, Mtf1, Htatip2, Ubqln2, Btc, Slitrk2, Rbms1, Txlng, Ccdc63, Recql4, Ube2d1, Zng1, Mab21l4, Atf7, Unc5a, Puf60, Chdh, Dusp18,
Bcl2l11, Ccdc18, Rims3, Rev3l, Stx6, Prep, Niban3, Hace1, Degs1, Zc3h13, Dcaf17, Rasa2, Pabpc4, Btrc, Trav12-1, Dipk2a, Rsu1, Slc27a6, Zfp764, Cetn4, Cidea, Acadsb, Ccdc127, Slc8a2, Tti2,
Morc3, Mapkapk3, Nuak2, Blzf1, Abhd17c, Gabarapl2, Rapgefl1, Orm3, Hps3, Thrb, Fau, Ano2, Gnai3, Col1a1, Lama2, Clec4g, Pptc7, Rsph3a, Or6y1, Ep300, Acadm, Rpap1, Eif1ad15, Zc3hav1l, Hrk,
Epo, Zfp810, Lin28a, Ilk, Zfand5, Dpy30, Smap2, Prr5, Rp1, Rexo1, Spmip2, Or2r3, Plpp2, Igf2bp3, Lcn5, Exosc1, Xpr1, Zdhhc13, Dapp1, Sfxn3, Slc35e2, Kat8, Canx, Uba7, Gprin1,
Pdk2, Fuom, Nde1, Coq6, Aggf1, Aamdc, Ntn5, Tmem223, Matn2, Kcnc3, Cald1, Cyria, Kifc5b, Lrrc15, Rnf20, Oprm1, Selenos, Slc10a1, Or8g22, Grwd1, Saysd1, Abcf1, Nucb1, Sh2d1b1, Stam2,
Fut10, Slc25a51, B230217C12Rik, Ptprk, Spata31e2, Bag4, Opn3, Gadd45g, Gata1, Upf1, Adamts1, Nuf2, Ccar2, Mettl18, Nfam1, Sord, Mettl2, Erlin2, Manea, Ccdc14, Tsc22d4, Itih4, Pskh1, Cfhr2, Bsnd,
Gale, Rpf2, Fam227b, Edem3, U2af1l4, Unc13d, Abra, Arhgap24, Galnt7, Hspa1a, Zfp839, Rbfox2, Prune1, Mgat5, Peg12, Fbxw9, Ankdd1b, Cdkl2, Ppp3ca, Polr2h, Lamtor4, Ypel4, Rfxank, Pih1d1, Gpr65,
Rtl8c, Adgrd1, Rgp1, Hoxd3, Scx, Spink5, Sec61a2, Elf4, Nme3, Sephs1, Josd2, Hnrnpab, Abca2, Klf7, Tmem33, 1700001O22Rik, Orc1, Tap1, Rxfp2, Trpc4ap, Pop4, Rbm22, Fosl2, Crybg1, Fem1c,
Or9g3, Bcl2l1, Tep1, Aimp2, Samd13, Srsf6, Akna, Tbata, Prmt9, Ttf1, Tubgcp3, Cdk11b, Sh3gl1, Fbxl20, Or13c3, Or5w1, Spcs2, Hsp90b1, Pip4k2c, Serpini1, Mybbp1a, Dhx38, Tnfrsf11b, Strn4, Cdyl2,
Pdrg1, Frat1, Pmm2, Rab33b, Ankzf1, Kdelr3, Prkar1b, Zbed6, Rsad1, Flvcr2, Trim11, Plac8, Hmgb2, Exosc10, Map2k4, Spata6l, Gtpbp10, Mmgt1, Uggt2, Fpr1, Gas2l1, Sppl3, Inhbb, Irf2bp1, Nrap,
Snrpf, Gins4, Phldb2, Prpf40a, Hspb8, Hddc2, Paip2, Shank1, Acvr2a, Cd59a, Il7, Septin10, Nop10, Cd48, Rps21, Tmem132a, Abcb6, Gna11, Pigo, Slc9b1, Lrig3, Etv3, Trmt10b, Gmds, Zap70,
Mmp23, Otud3, Pard3b, Flrt1, Fads6, Dcst1, Fancg, Dnah17, Oas1h, Washc5, Timp1, Foxd2, Retreg1, Ppp1r14c, Per2, Ibtk, Ift57, Zfp382, Sned1, Ptges3l, Grik4, Parp14, Btbd17, Tacc1, Gng5,
Vax1, Zfp579, Krtap9-3, Rgs20, Czib, Qrsl1, Gaa, Muc1, Prkcz, Pfkp, Hhatl, Hist1h2ap, Nhlrc3, Lyl1, Tbl2, Wfikkn2, Ccdc51, Tor4a, Zfp369, Zfr, Tnfrsf4, Or6x1, Plpbp, Ncf4, Septin2,
Adam22, Scaf4, Arid3b, Uvrag, Eif1b, Acbd4, Skic3, Gm42674, Brpf1, Ppib, Sort1, Clvs2, Or5h19, Adamts12, Tmem80, Tbc1d9, Tsc22d2, Or10g1b, Shb, Gstm4, Supt16, Snx29, Naga, Tmem131, Gfm2,
Tmem237, Shisa4, Tmem161b, Mlkl, Rad51b, Asb3, A730061H03Rik, Herc2, Alg9, Ddost, Evi2b, B3galt1, Mmp17, Rab29, Wnt6, Fbxl4, Suv39h2, Chm, Spic, Plscr1l1, Igbp1b, Gm20671, Tas2r140, Nlrp1b, Dennd6b,
Txnrd1, Edem2, Hspe1, Rimbp2, Eps8l2, Phf1, Capn5, Pkdcc, Angptl1, Bbs9, Zdhhc1, Accs, Hsf1, Rassf7, Snx32, Arfgap2, Aknad1, Krtap5-3, Tmed1, Rxfp1, Atp5pf, Tshr, Ide, Bcl2a1a, G6pc1,
Zfp748, Stab1, Zfp526, Dus1l, Cdk5, Cks2, Ctnnb1, Kcne3, Hspa1b, Gltp, Dusp23, Eva1b, Pabpc5, Nfrkb, Cd96, Sec14l2, Gli1, Plekhg1, Ndufb9, Rab22a, Ebp, Hebp2, Sri, Osgep, Nprl3,
Tpd52l1, Dipk1c, Lacc1, Mks1, Syne1, Itpripl1, Cyp11a1, Tasor2, Liph, Mtg2, Afm, Actr10, Fhl3, Tmem53, Wsb1, Ccdc159, Rbm6, D16Ertd472e, Sik3, Sema4a, Lepr, Anapc4, Nphp3, Slc6a7, Ska3,
Magohb, Ifi204, Zfp110, Itpr3, Utp4, Ndufv2, Apoh, Vps26b, Arhgef5, C1ql4, Sin3b, Rnf130, Mafb, Ttc17, Mbtps1, Rbm12, Zfp235, Acad10, Zfp940, Slc10a6, Dusp12, Clrn1, Mef2c, Cox18, Prodh2,
Slc6a15, Egln2, Grpel1, Isoc1, Slc66a3, Bend4, Idh2, Ndufc1, Mex3b, Fyn, Letmd1, Nemp1, Plat, Slfn3, Klf10, Atg14, Gas7, Ddit3, Tgoln1, Xiap, Tmem38b, Slco4a1, Tpcn2, Cd80, Fgf18,
Mrpl14, Kcnh1, Zfp455, Btg2, Fabp12, Zfp764l1, Ubtd1, Slco2b1, Slc33a1, Dhx29, Tmem217, Lrrc8d, Abhd6, Trank1, Irak1, Zfp68, Raver2, Pfkfb3, Sall2, Nkapl, Sirt2, Gfod1, Kcmf1, Nlrx1, Erap1,
Rev1, Med31, Nxt2, Rnaseh2c, Nup54, Gli2, Tatdn1, Sptan1, Recql, Anp32e, Abcc12, Stam, Sf3a3, Lig1, Myrf, Cxcr4, Atf2, Ccl5, Xrcc3, Lrrc14, Arfgef2, Fkbp7, Dtx4, Klrh1, Slc2a3,
Lmtk2, Or9g8, Mad1l1, Usp37, H2-T23, Ankrd34a, Hyi, Cnot2, Dpy19l4, Pelo, Camta1, Xaf1, Cep85l, Oscar, Dpep3, Galns, Myom3, Me2, Tmem37, Snx20, Slc30a5, Cops2, Nxph1, Arid5b, Mphosph10,
Gmcl1, Ciapin1, Irag2, Klhl30, Hsf4, Hpca, 1700069L16Rik, Ppp2r5e, Wrap53, Nrip1, Rhobtb1, Foxp2, Cdk7, Rps6kb2, Utp25, Axdnd1, Fam107b, Tpd52l2, Mgp, Ube2e2, Btg3, Cplane2, Ighv1-18, Pgls, Det1,
Zfp87, Fgf20, Cibar1, Slc2a1, Heca, Slc67a1, Ppp6r3, Prdm9, Polr1b, Exosc3, Rrp8, Fndc4, Dram1, Rnf114, Gata3un, Bdp1, Zbtb1, Smdt1, Plcb3, Zfp953, Macrod1, Fbxl5, Cep20, Dpp3, Maml3,
Fimp1, Rnf111, Abl1, Dennd11, Enpp3, Rasa3, Cstdc1, Khsrp, Nthl1, Nme7, Cgn, Atp4a, Med16, Hikeshi, Agbl5, Vars1, Pm20d1, Upf3a, Tmem208, Gulp1, H2ac20, Fip1l1, Cstf2, Ndufa11, Rps8,
Pthlh, Slc7a4, Rplp2, Dnase1, Crygf, Lce1a2, Ate1, Fam174c, Ankrd13d, Hmgxb3, Acad12, Arrb2, Zfp641, Armcx5, Tipin, Acp6, Flna, Ndufb7, Bet1l, Rgl1, Lrsam1, Slc28a2, Med21, Dand5, Ptbp2,
Ptcd1, Kcnb1, Elavl4, Rad23a, Zfp280d, Cep131, Impdh2, Zswim4, Zbtb35, Tanc1, Mt-Cyb, Plk3, Reep5, Zfp773, Kif3c, Sltm, Ccr5, Ak2, Depdc7, Asnsd1, Hnrnpu, Sf3b6, Plekhm2, Panx1, Fgf9,
Smad1, D8Ertd738e, Sass6, Gdi1, C3, Stx18, Cdkn1a, Pcdh7, Pdk1, Sar1a, Tsga8, Slc17a5, Mapkapk5, Pdap1, Pgrmc2, Rnf166, Zfhx2, Rnasel, Evc2, Tnpo1, Arl6ip6, Tnfrsf22, Eif4a3, Zyg11b, Rtn4rl2,
Nhlrc4, Traf1, Gnl3, Cmtm6, Zmat1, Idi1, Ccnd1, Clec11a, Fnbp1, Elapor2, Ddx27, Taf9, Prss55, Ca10, Nkg7, Scmh1, Coxfa4l2, Prrt1, Agpat1, Stard9, Dyrk3, Cfap20, Emc8, Pdlim2, Seh1l,
Gin1, Fzd3, Vasp, Wfdc13, Pigf, Shld2, Tbc1d17, Fam13b, L3mbtl2, Bpi, Rras2, Arl6ip1, Mrps6, Ramp1, Fbxo43, Med4, Phactr2, Sez6l2, Ddi2, Ppcdc, Fyb1, Ube2v2, Mepce, Stx12, Cmtr1,
Srek1ip1, Disp1, Dazap1, Twnk, Atp5po, Cd9, Vps35, Atp9a, Alkbh7, Irf7, Lifr, Klrg2, Zfp322a, Gtf2f2, Il4ra, Gpsm3, Gna13, Arhgef3, Snx4, Psd4, Dnajc27, Mospd2, Katna1, Slc33a2, Myl9,
Exoc3l4, Pfdn5, Trp53rkb, Dnajc12, Atp11b, Trabd, Agpat5, Homer2, Lactb, Slc9a8, Glt1d1, Kcnh6, Matk, Il36rn, Sdr39u1, Cblif, Ghdc, Gm20479, Cldn23, Ap2s1, Osbp2, Rps18, Rictor, Slc37a4, Cep55,
Phkg1, Mcm4, Uggt1, Prdx6, Itm2c, Znhit6, Prkcb, Zbtb12, Pcdh9, Man1a, Ddx50, Wfdc3, Gstt2, Cfap69, Stfa2l1, Abcb7, Srsf9, Klhl7, Sec22c, Pus7l, Eid1, Hycc1, Abhd12, Mrpl43, Adam17,
Tspan32, Hhipl1, Rnf183, Adam10, Ttyh2, Upf2, Il34, Gzf1, D5Ertd579e, Cfap119, Bloc1s3, Spag1, Cacna1d, Obi1, Tmco1, Maml1, Gabrg3, Ddx19b, Fbxw7, Stt3b, Prpf8, Ccdc73, Cnot11, Pi4kb, Rnf181,
Pgr, Pop7, Mmel1, Cdh7, Slc4a5, Vps39, Samd15, Tgfbi, Fbxo28, Dio3, Smim14, Kif16b, Rnf167, Ass1, Pkhd1l1, Mkks, Lrrc17, Pdia5, Sh3tc1, Agtpbp1, Faiml, Orm1, Ppox, Iscu, Mrgbp,
Nectin2, Gps1, Spag4, Ylpm1, Galr2, Cfap263, Hsd3b7, Mtfr1l, Srxn1, Cwc25, Cep350, Foxi3, Snrpb, Gm10800, Ndst4, Nsa2, Sppl2a, Prkg2, Creb3l3, Zfp143, Ap1s1, Pramel12, Traf4, Psmd9, Sirt6,
Nlrp3, Or9m1b, Fdx1, Ndufa6, Coxfa4l3, Rnf25, Cd70, Tusc2, Cep43, Ntmt1, Inka2, Uqcc5, Rdh5, Ddt, Wdr48, Fnip1, Sarnp, Cdk4, Pstpip1, Ift54, Fam149b, Col23a1, Gnptab, Tgfbr1, Mex3d,
E2f1, Ighv1-67, Ptma, Gm3646, Mpnd, Gnai2, Arhgef25, Ctnnbip1, Ercc6l2, Efcab6, Trmt9b, Cenpq, Pilra, Timmdc1, Efna5, Mprip, Fbxl8, Ldlr, Gm5464, Creb1, Arfgap1, Ptx3, Iqcc, Mtor, Ube2w,
Cul4b, Bloc1s2, Spata2, Ncald, Kyat3, Sncaip, Vti1b, Onecut2, Pqbp1, Sgk3, Trub1, Gsx1, Brk1, Mgst3, Havcr2, Adat2, Sox6, Rtp4, Dmp1, Zc3hav1, Pth1r, Mertk, Ska1, Dpyd, Hmmr,
Arf6, Rchy1, Tanc2, Lrrc30, Csta2, Gtpbp8, Pdcl, Slfn9, Nicol1, Vmac, Tnip2, Stxbp2, Klrb1a, Rab26, Klhl2, Cdc45, Pde4a, Sez6, Wdr95, Fem1a, Slc39a13, Ifngr1, Wdr77, Rtf2, Dmwd,
Mettl14, Klhl23, Snrnp25, Rspo4, Pxmp4, P3h1, Lhcgr, Rtl8b, Lrriq3, Lgals12, Vps26c, Cramp1, Lrrc74b, Cebpg, Rflna, Nemf, Mtap, Capn15, Dhx58, Atg4b, Bcl3, Zmym1, Polr2g, Brd7, Ahnak,
Trpm2, H2bc9, Asb10, F8, Mypop, H2bc22, Nipsnap1, Magi1, Pcyox1, Plscr4, Lgals7, Glmp, Cfap58, Fbxo31, Atp5mc2, Ift80, Pla2g12a, Snrpd3, Cdc25c, Usp10, Gnl1, Sack1g, Cwf19l2, Gripap1, Cpsf6,
Mtm1, Dcaf12, Hdlbp, Socs4, Unc50, N4bp1, Ncaph, Uevld, Urm1, Sulf1, Tbcd, Kcnab2, Golm2, Dnph1, Ccl17, Ptgr2, Clic5, Lrrc24, Il20ra, F11r, Tspyl1, Faxdc2, Adam3, Zfp457, Nhsl2,
Ncs1, Trim16, Irf9, Mgat4e, Ropn1l, Ccdc85c, Yes1, Ciao2b, Mroh8, Daglb, Dnttip1, Morn2, Guf1, Rabep2, Deaf1, Anapc5, Spry1, Rgs7, Nckap1, Gdf5, Abcg2, Zscan21, Rxrb, Oxtr, Zfp7,
Pgghg, Dlg2, Tcea3, Polr2b, Larp6, Krtap4-13, Coa7, Ddx47, Ca3, Ccdc87, P2ry10b, Ctu1, Ska2, Hs6st1, Mak16, Epg5, Glrx3, Rapgef2, Denr, Dcdc2a, Sik2, Ptpn13, Zfp358, Obsl1, Nuak1,
Krt16, Mob3a, Acap2, Casp9, Lrrn1, Opalin, Akr1c14, Aldh3a1, Tcn2, Vwc2l, Man2a1, Tpst1, Zfp398, Plb1, Zfp11, Bmper, Pcnx4, Pno1, Ccdc57, Dnah7c, Psmd10, Cks1b, Bace2, Polr1d, Bid,
Tmem255a, Aim2, Scrn1, Limk2, Vipas39, Slc30a9, Hrob, Zc3hc1, Pdxk, Dnaaf19, Rorc, Amer3, Map2, Cpt1c, Ppp4r2, Ogfr, Gpnmb, Tspan18, Eid2b, Fzd7, Camta2, Adgrb3, Cdc42ep4, Pilrb2, Ctsc,
Lrig1, Gtf2h3, Osgin1, Lhx6, Ccin, Atxn2, Ildr2, Aph1b, Smagp, Oas1b, Cpt1b, Mphosph8, Vwc2, Dnajc28, Ap5z1, Ptk2b, Elac2, Shroom1, Dpp9, Micu1, Atxn7, Gatb, Ncor2, Rtl6, Cacul1,
Ahsa2, Rgs12, Cstf1, Atp10d, Nkpd1, Arl4a, Stum, Thap11, Tram1, Ddx23, Unc5b, Mrm1, Slc4a3, Daam2, Crtc3, Ppme1, Uimc1, Rnf7, Ice1, Atrnl1, Cacnb1, Cdpf1, Otof, Surf4, Snapc5,
Tbc1d4, Vegfc, Nr2c2, Hrh1, Asns, Stk4, Lypd9, Zfp219, Chrna3, Pitpnm3, Tango6, Nphs1, Cited2, Ptgir, Zfp85, Sin3a, Arcn1, Nkx3-1, B4gat1, H2ac18, Aldob, Klhl25, Arhgef40, Sod1, Maob,
Gprasp3, Tle5, Rab11fip5, Man2c1, Tafa5, Zfp217, Lce3e, Pax2, Cep192, Snapc2, Bmf, Carmil1, Ccdc28a, Qtgal, Ccdc169, Msh5, Gm21836, Usp53, Zfp580, Mef2a, Lzts1, Gcnt1, Rbx1, Tgtp1, Exoc3,
Izumo1, Cops3, Atat1, Rftn2, Psma4, Trex1, Rnf38, Socs7, Uba5, Fank1, Herpud1, Rfk, Ccdc15, Utp6, Acsl4, Xirp1, Ero1a, Gdap2, Ccno, Krtap1-4, Phka1, Zranb1, Exoc6b, Fgf10, Cdca7,
Plch1, Ptprm, Manba, Mpg, Or10ad1, Spdya, Ap3b1, Prelid3a, Thtpa, Rab2b, Hacd2, Tgfb1i1, Etfa, Nudc, Susd4, Armc8, Kif9, Cdh16, Ldhd, Jmjd6, Nt5dc2, Slc2a8, Tpsg1, Asgr2, Fbxl14,
Cntfr, Aldh1a7, Tnfaip3, Tm4sf19, Atp6ap1, Eftud2, Ncam1, Zfp438, Mib2, Cdk5rap2, Pcmtd2, Rpl14, Gm21969, Slc12a7, Ifnar1, Catip, Nnt, Pnpla7, Ift43, Ankrd60, Tmem160, Ldlrap1, Plekha8, Cers1, Dcaf6,
St8sia3, Hbegf, Nupr1, Mab21l2, Ncam2, Sdf4, Olig1, Mtss1, Gdf11, Ccdc97, Arid4b, Cdkn3, Mroh3, Nrxn3, Laptm4b, Prkca, Vwa1, Myl3, Fam32a, Sohlh2, Pi15, Dtwd1, St7l, Golga5, Usp31,
Arfgef1, Mitf, Jmjd8, Eif2b3, Dus2, H2ac15, Jup, Mkx, Tigar, Rpl35, Mvb12a, Cbx8, Gm10300, Gabarap, Rgs6, Hoxa9, Nudcd2, Gss, Vax2, Mapk6, Sh3bp4, Limk1, Rab23, Apobec1, Kdm5c,
Artn, Gse1, Nqo1, Ovca2, Celsr3, Gnb1, E2f7, Alx4, Psmb10, Knl1, Smcp, Pbld2, Retsat, Stk17b, Mlh1, Xrn2, Exog, Zfp300, Gatd1, Atad1, Akt3, Cdc20, St6gal1, Tmem97, Zfp1003,
Tomm22, Znrf1, Col6a1, Ccdc78, Gmeb1, Glyatl3, Fn3krp, Adad2, Naxd, Rnf227, Gm49486, Trappc6a, Shisal2a, Skap1, Cpa2, Prkar2a, Dennd5b, Bacc1, Tent2, Cnppd1, Hspbp1, Chrd, Mterf3, Zbtb43, Tmem121,
Ptpn7, Rhd, Bmp6, Cyp2u1, Mob2, D2hgdh, Shank3, Grm2, Pax8, Zfp696, Bhlha15, Capza2, Il11ra1, Thg1l, Tnfrsf14, Dnajc10, Fen1, Ano4, Exosc5, Dync1i1, Slc7a8, Ankrd28, Evi5l, Adam23, Ctps1,
Mms22l, Teddm2, Tespa1, Zfp697, Zfp770, Cdipt, Atp8a1, Lrba, Pcdhb19, Oxsm, Gpatch4, Etfrf1, Ndufa2, Sulf2, Heatr5b, Stk38, Tek, Ift27, Akt1, Bcl7b, Ccdc74a, Smap1, Cma2, Krt90, Hormad2,
App, Cldn34c1, Cdk14, Lca5, Nkx1-2, Rab11a, Acaa1a, Sacm1l, Trbv3, Prkaa1, Rtn4rl1, S100a6, B3gnt7, Btn2a2, Ube3d, Spata1, H2ac21, Foxred1, Fnip2, Ppp2r5d, Rnase4, Mms19, Hsd17b7, Specc1l, Nubp1,
Ucn, Tdp1, Rnf6, Lztfl1, Napg, Sil1, Siglec1, Tmem98, Dnaaf4, Usp36, Rasal2, Fdxacb1, Heyl, Fbxo32, Eeig1, C2, Flt3, Usp49, C1ra, Nynrin, Plscr1, Tns1, S100a16, Chd4, Chst3,
Vcp, Dcaf8, Reps1, Eya3, Cby3, Zmynd8, Slc25a46, Gns, Mctp2, Tiam1, Zfp385c, Tm7sf3, Rragb, Meiob, Ssbp2, Zfp385a, Anxa6, Cebpd, Stx4a, Shkbp1, Ice2, Tmem41a, Ppm1a, Piwil4, Clip4,
Hspa13, Vegfd, Prr13, Dixdc1, Fli1, Lmln, Spag16, Zbtb3, Utp20, Ubb, Ccdc137, Pcdhac2, Chchd1, Pafah1b3, Glipr1, Zfp418, Cdk2, Mospd3, Helz, Cox7a2l, Tmem220, Pik3cd, Rab18, Atxn1, Bcan,
Cnksr3, Naa16, Slc25a41, Abtb3, Dctn3, Fam3a, Fkbp9, Psma3, Elac1, Nipsnap3a, Depdc1b, Abhd2, Fkbp8, Prr14l, Cbll1, Xtbd1, Alpk1, Krtap12-1, Mastl, Nrarp, Apcdd1, Vasn, Proser1, Septin5, Zfp101,
Sema3d, Hmgxb4, Twf2, Smim7, Mlxip, Rufy3, Mamdc4, Nrros, Plek2, Panx3, Yod1, Tprn, Cd151, Selenof, Tns3, Msl2, Mtcl1, Ppt1, 2310009B15Rik, Ccndbp1, Cenpv, Mvk, Ank1, Taf5, Gabpb2,
Klhl28, Hirip3, Ptbp1, Fgd6, Cdc7, Fzr1, Cd82, Hsd11b1, Arhgap45, Ctbs, Trnp1, Pold4, Serpinb1a, Cnot6, Lyg1, C2cd4c, Neurl1a, Dctn6, Aspdh, Apobec2, Rgs11, Ssr3, Uqcc6, Ppp6r1, Pcdhgc5,
Vnn3, Sgsm1, Lima1, Rbck1, Unc13b, Hip1r, Elmo1, Nexmif, Poc1b, Pbx2, Slc29a1, Etv6, Rmc1, Mon1a, Tgtp2, Dnai3, Rab3gap2, Hscb, Zfp846, Mical2, Vopp1, Tal2, Irgq, Atf1, Cct4,
Rnaset2b, 4930516K23Rik, Snx14, Appbp2, Fbxo8, Spaca9, Zfp868, Col4a1, Rpl9-ps6, Pacrgl, Qsox1, Dennd4c, Dyrk1a, Fam76a, Batf2, Ltf, M6pr, Gtf3a, Arrdc3, Lhfpl3, Saraf, Rbm8a, Slc31a2, Atf4, Ark2c,
Ahcyl2, Kif14, Arpc5, Fam221b, Grk2, Gde1, Eapp, Cmc4, Rack1, Rasl2-9, Rfx3, Klhl15, Myorg, Shoc2, Loxl3, Abhd10, Uap1l1, Gm43302, Vezt, Vcam1, Tmem209, Atp6v0d2, Gm10135, Mmd2, Cartpt,
Henmt1, Six4, Efnb1, Plin2, Kif6, Cachd1, Gbf1, Gatm, Soat1, Prdm4, Ms4a4b, Tlr1, Mapkapk2, Ftl1, Max, Ctu2, Lrch3, Fbxw17, G3bp2, Epm2a, Srcin1, Atp5mc1, Ets1, Osmr, Cdc42se2,
Tfip11, Ccdc17, Tbc1d9b, Klhl12, Krt74, Hyal2, Gtpbp2, Fsip1, Smim30, Tmem44, Hs3st1, Asb4, Tbx18, Deptor, Tctn3, Ank3, Pola2, Ch25h, Lama4, Lurap1, Psmd13, Kat6a, Tbc1d14, Vps4a, Slc28a2b,
Rasal3, Prr7, Bak1, Mapk8ip3, Pet100, Eif5a2, Zc3h3, Syt3, Ykt6, Mfap1a, Lyzl6, Steap2, Ints14, Eya4, Abhd14a, Misfa, Il9r, Defb45, Ccne1, Rasd1, Ccdc92b, Unkl, Tnrc18, Sphk2, Ctr9,
Gm6034, Skic8, Orc4, Mindy2, Fchsd1, Stmnd1, Cyp1a1, Idh3g, Armh1, Tmem201, Ranbp17, Dll1, Gm26602, Slc25a27, Mrps22, Mrpl9, Cpap, Selp, Dhx57, Ing4, Fndc1, 6430550D23Rik, Tph2, Zfp595, Bltp1,
Naca, Foxo6, Plekhm1, Foxc2, Kantr, Vac14, Serp2, Snx31, Fam227a, Pwwp2b, Arhgap15, Myo1b, Pip4p2, Cavin4, Gabarapl1, Nrn1l, Npb, Mtch2, Rnmt, Herpud2, Smcr8, Ptdss2, Fam117b, Smim33, Rnf121,
Pax9, Zzz3, Upb1, Cdk5r1, Zdhhc2, Lenep, Dnajb2, Las1l, Mllt3, Ncf2, Thsd7a, Dlst, Synrg, Ppard, Clasp1, Slc26a4, Kirrel3, Mtpap, Pepd, Zeb2, Adra2b, Tdrd7, Lamb3, Ccl2, Prxl2a,
Epm2aip1, Mgam, Zfp715, Foxo1, Slc36a2, Plcd1, Ctdp1, Ncapd2, Lrrc4, Tmem150b, Spo11, Pld1, Acvr1b, Sult1e1, Zfp81, Flrt2, Pfkfb4, Spryd3, Zfp945, H2ac6, Zfhx4, Bcor, Chchd6, Ndfip1, Cyp8b1,
Tmem47, Fam199x, Aadac, Nradd, S100a11, Pdpr, Klhl29, Fh1, Eif1ad, Rhoq, Optc, Rsbn1l, Haus8, Igkv8-27, Zfp260, Pnrc2, Gng4, Adnp, Epha7, Usp12, Tnni3, Pik3r4, 2410137M14Rik, Dpcd, Nifk,
Stard6, Cox6c, Exoc6, Dtnb, Fn1, Fam50b, Slc18b1, Rab43, Serinc3, Ndufaf5, Gpn1, Ccnc, Tnnt1, Adh6b, Eif3c, Rerg, Epn3, Fhod1, Efna1, Abca5, Xxylt1, Eif4a2, Hsd3b6, Abcc6, Abce1,
Dhx34, Mocs1, Mbd4, Marchf4, Bnip2, Lyz2, 6030452D12Rik, Hoxc8, Lrrc58, Ugt1a6b, Ccnl2, Tigd2, Rbbp7, Amer1, Nlk, Slc68a2, Usp47, Pate4, Kit, Mitd1, Tbrg1, Pmf1, Gm28047, Topors, Thoc3,
Tmprss5, Fam193b, Dhx9, Clk3, Zfp672, Tedc2, Mrgprf, Rc3h1, Map3k5, Calml4, Dgkh, Tex2, Cfap298, Tagln2, Zscan2, Hibch, Zfp664, Ell, Mpst, A4galt, Larp1b, Naa35, Kcnmb4, Gm21974, Tsen54,
Baz1b, Gm10762, Phf24, Hdac5, Myo19, Wdr91, Tmem59, Rasl11b, Tbx15, Hspg2, Atp5mg, Rhbdl2, Ston1, Ccbe1, Zfp24, Fer, Dpysl2, Spag6, Smim29, Yae1d1, Arvcf, Slc46a1, Tmem87b, Hdac11, Nck2,
Ssc4d, Ccr1, Slc38a1, Mme, Wwc2, Sat1, Cd6, Ramac, Fam13a, Hnrnpl, Gadd45a, Ccnt1, Grn, Dusp16, Ubald2, Sh2b3, Stk24, Hes1, Mzf1, Gpaa1, Nat3, Thap12, Gltd3, Spag9, Kif26a,
Usp54, Zfp607b, Arsb, Ikbke, Rock1, Pigh, Slc30a4, Gtpbp3, Ccdc88a, Maoa, Cox6a2, Kptn, Pknox2, Extl2, Pdcd5, Atoh8, Hsd17b4, Tmtc3, Ptprs, Prkcd, Ran, Scaf8, Tmem123, Gfra1, Wipi1,
Ybey, Misp3, Usp4, Cpne2, Sem1, Rab36, Lrguk, Lrrc34, Hspb7, Golph3l, Lgals2, Otud5, B3glct, Cacna2d3, Bmpr2, Mgat1, Immt, Gtf2i, Tnk2, Nfkbib, Gemin5, Ccdc120, Tomm40l, Pam, Evx1,
Sirpd, Echdc1, Ube2j1, Csde1, Cilp2, Xcl1, Mpv17l, Plin1, Bace1, Tcp11l2, Helq, H2ac4, Mettl27, Rfx7, Dynlrb2, Mtf2, Ankle2, Rabgap1l, Adgra3, Tpgs1, Defb29, Ndufaf8, Trim63, Prtn3, Septin9,
Prr14, Grm8, Matn3, Slc12a2, Maneal, Med25, Ptcd2, Mapk11, Slc9a2, Il15, Cdt1, Dbi, Sugp2, Drg2, Rnf19b, Safb2, Tmem169, Tsen15, Mdh1b, Slc25a28, Snx25, 4933430I17Rik, Pgap2, Thoc2, Kctd12,
Slit2, Gga1, Smim26, Sergef, Pdzd11, Rora, Cars2, Ms4a6b, Coro1b, Gstm1, Bcl2l13, Vgll3, Brix1, Cacna2d1, Suds3, Ensa, Cnot10, Asphd2, Krtap6-2, A730015C16Rik, Fastkd3, Pdpk1, Pitx3, Rala, Nkapd1,
Pdzk1ip1, Patj, Flnb, Gm10382, Dpagt1, Ap2a2, Sympk, Or5g26, Arl6, Mical1, Abcb10, Rcor3, Mob4, Ap4e1, Nedd1, Fnbp4, Etv1, Syvn1, Ercc6l, Opcml, Pimreg, Pgam5, Tor1b, Sh3pxd2b, Pars2,
Eif2ak1, Tdrd3, Syde1, Trem3, Lsm14a, Esam, Tef, Trim56, Aldh3a2, Usf2, Sytl1, Ulk4, Cep78, Mmp24, Vcf2, Tssc4, Ubxn6, Pick1, Srsf5, Pard6a, Jrk, Ranbp1, A030005K14Rik, Selenoo, Bard1,
Cdk9, Sigmar1, Pik3r3, Efhc1, Cyth2, Cib1, Nrg2, Zfp871, Sorcs2, Acsm3, Kpna1, Cdkn2c, Hax1, Lbp, Spns2, Timm23, Esyt1, Mcrip2, Syngr1, Fn3k, Rpl32, Stbd1, Tgm2, Zfp593os, Dclk1,
Acap3, Galnt11, Ccdc134, Crtc1, Klhl3, Scgb3a2, Hadha, Phf20l1, Rnf217, Aspa, Wdhd1, Nek4, Gnaq, Hps1, Gm21992, Tmem65, Ptchd4, Kdm8, Kbtbd6, Myom1, Tmx4, Med29, Itpr2, Pbx3, Ifit1bl2,
Neb, Jcad, Rag1, Cdh11, Dut, Mtrf1l, Tsen2, Tbc1d1, Gm9903, Zdbf2, Rab39a, Taz, Cds1, Stk33, Slc1a1, Rara, Zfp277, Cdh23, Pdik1l, Wnt5b, Wnt4, Sh2d5, Snx18, Sp5, Ldlrad4
